Curated gene-disease associations, Comparative Toxicogenomics Database
Organism: Homo sapiens
Each line gives the genes, then the name.

TUBA4A (OMIM 616208) -> FRONTOTEMPORAL DEMENTIA AND/OR AMYOTROPHIC LATERAL SCLEROSIS 9
GLA (PMID 18565198, 19925601, 22773828) -> Fabry Disease
ZIC3 (PMID 17127413) -> Facial Asymmetry
C9 (PMID 11359403) -> Facial Dermatoses
GLI2 (PMID 27585885); SHH (PMID 27585885) -> Facial Dysmorphism with Multiple Malformations
POMC (PMID 4327920) -> Facial Paralysis
HOXB1 (PMID 24239177) -> Facial paresis, hereditary, congenital
SMCHD1 (PMID 23143600, 28067909, 28067911) -> Facioscapulohumeral Muscular Dystrophy 1B
FRG1 (OMIM 158900) -> Facioscapulohumeral muscular dystrophy 1a
F8 (PMID 11886462) -> Factor 8 deficiency, acquired
F5 (OMIM 227400) -> Factor V Deficiency
F7 (PMID 20885134) -> Factor VII Deficiency
F10 (OMIM 227600) -> Factor X Deficiency
F11 (OMIM 612416) -> Factor XI Deficiency
F12 (OMIM 234000) -> Factor XII Deficiency
F13A1 (PMID 1644910); F13B (PMID 2334637) -> Factor XIII Deficiency
F13B (OMIM 613235) -> Factor XIII, B Subunit, Deficiency Of
F13A1 (OMIM 613225) -> Factor Xiii, A Subunit, Deficiency Of
PTH1R (OMIM 125350) -> Failure of Tooth Eruption, Primary
A (PMID 32937126); ABL1 (PMID 28288113) -> Failure to Thrive
NLRP12 (OMIM 611762) -> Familial Cold Autoinflammatory Syndrome 2
ABCA4 (PMID 29207047); LRP5 (PMID 29207047) -> Familial Exudative Vitreoretinopathies
MC2R (OMIM 202200); NNT (PMID 22634753) -> Familial Glucocorticoid Deficiency 1
CLCN5 (OMIM 300554); PHEX (PMID 11414762, 18775977, 3414685, 9430241) -> Familial Hypophosphatemic Rickets
MEFV (PMID 15805719, 21329287) -> Familial Mediterranean Fever
RYR2 (PMID 31913406) -> Familial Sudden Death
INHA (PMID 16684832); INHBB (PMID 16684832); LHCGR (PMID 16684832, 18345393, 19209621, 26831561, 7692306) -> Familial Testotoxicosis
H19-ICR (OMIM 194071) -> Familial Wilms tumor 2
CP (PMID 12572680, 20801540, 22243965); SLC40A1 (PMID 20655381) -> Familial apoceruloplasmin deficiency
AP2S1 (PMID 23222959) -> Familial benign hypercalcemia, type 3
CYLD (PMID 18234730) -> Familial cylindromatosis
ADGRE2 (OMIM 125630) -> Familial dermographism
SERPINI1 (OMIM 604218) -> Familial encephalopathy with neuroserpin inclusion bodies
NTRK1 (OMIM 155240); RET (PMID 12864791, 7915165) -> Familial medullary thyroid carcinoma
VPS45 (PMID 23599270) -> Familial myelofibrosis
PRRT2 (PMID 22101681) -> Familial paroxysmal dystonia
EMX2 (OMIM 269160); SIX3 (OMIM 269160) -> Familial schizencephaly
FANCB (OMIM 300514) -> Fanconi Anemia, Complementation Group B
BRCA2 (OMIM 605724) -> Fanconi Anemia, Complementation Group D1
FANCI (OMIM 609053) -> Fanconi Anemia, Complementation Group I
